Organism: Homo sapiens
Source: Gene Ontology annotations
Aspect: biological process
Evidence codes: IBA biological aspect of ancestor; IEA electronic annotation

Genes annotated directly (2):
- GAD2 (glutamate decarboxylase 2): involved in, IBA
- GAD1 (glutamate decarboxylase 1): involved in, IBA; IEA

GO term: GABA biosynthetic process
The chemical reactions and pathways resulting in the formation of gamma-aminobutyric acid (GABA, 4-aminobutyrate), an amino acid which acts as a neurotransmitter in some organisms.
Identifier: GO:0009449
Synonyms: 4-aminobutanoate biosynthesis; 4-aminobutanoate biosynthetic process; 4-aminobutyrate biosynthesis; 4-aminobutyrate biosynthetic process; GABA biosynthesis; gamma-aminobutyric acid anabolism
Parent terms: is a amino acid biosynthetic process; is a non-proteinogenic amino acid biosynthetic process
